# detection of bacterial lipoprotein

Organism: Canis lupus familiaris
Source: Gene Ontology annotations
Aspect: biological process
Evidence codes: IBA biological aspect of ancestor; IEA electronic annotation

The series of events in which a bacterial lipoprotein stimulus is received by a cell and converted into a molecular signal. Bacterial lipoproteins are lipoproteins characterized by the presence of conserved sequence motifs called pathogen-associated molecular patterns (PAMPs).

Genes annotated directly (1):
- SSC5D (scavenger receptor cysteine rich family member with 5 domains): involved in, IBA; IEA

Identifier: GO:0042494
Parent terms: is a detection of molecule of bacterial origin; is a response to bacterial lipoprotein; part of detection of bacterium
